# PMC400410 F5

Organism: Homo sapiens
Source: Enrichr library PFOCR Pathways 2023
Set type: genes read from a pathway figure of a published paper
Resource: https://pfocr.wikipathways.org/

Genes (10):
INS2 IL1RN INS FTL CLU FTL1-PS2 SLC2A3 TGFB1 CD63 NFIL3

Study: PMC400410
